Organism: Danio rerio
Source: Alliance of Genome Resources disease annotations
Evidence codes: IEA electronic annotation

Associated genes (1):
- apoc2 (apolipoprotein C2): implicated via orthology, IEA based on APOC2 (Hsa)

Disease: familial apolipoprotein C-II deficiency
A familial chylomicronemia syndrome characterized by onset in adolescence or adulthood of hypertriglyceridemia and fasting chylomicronemia that has material basis in homozygous or compound heterozygous mutation in the APOC2 gene on chromosome 19q13.32.
Identifier: DOID:0111418
Synonyms: APOC2 deficiency; APOC2-RELATED DISORDER; Apolipoprotein C-II Deficiencies; Apolipoprotein C II Deficiency; familial APOC2 deficiency; familial apoC-II deficiency
Parent terms: is a autosomal recessive disease; is a familial chylomicronemia syndrome
